Organism: Saccharomyces cerevisiae
Source: TFLink, small-scale evidence

Targets (29):
- AIM44 (Aim44p): array technology/partial DNA sequence identification by hybridization,chromatin immunoprecipitation array,chromatin immunoprecipitation assay,northern blot [Yeastract]; PMID 10535956, 20385592, 11309124, 24170807, 17898805
- AMN1 (Amn1p): array technology/partial DNA sequence identification by hybridization,chromatin immunoprecipitation array,chromatin immunoprecipitation assay,northern blot [Yeastract]; PMID 12399584, 11572776, 15343339, 10535956, 20385592, 16709784 and 3 more
- ASH1 (DNA-binding transcription repressor ASH1): chromatin immunoprecipitation assay,northern blot,reverse transcription pcr [Yeastract]; PMID 24170807, 8625408, 25352596, 17898805
- BUD9 (Bud9p): array technology/partial DNA sequence identification by hybridization,chromatin immunoprecipitation array,chromatin immunoprecipitation assay,reverse transcription pcr [Yeastract]; PMID 12399584, 11572776, 15343339, 10535956, 20385592, 27190003 and 2 more
- CDC6 (AAA family ATPase CDC6): northern blot [Yeastract]; PMID 11309124, 24170807
- CHS7 (Chs7p): chromatin immunoprecipitation array,reverse transcription pcr [Yeastract]; PMID 12399584, 27190003, 24170807
- CTS1 (chitinase): array technology/partial DNA sequence identification by hybridization,chromatin immunoprecipitation array,chromatin immunoprecipitation assay,genetic interference,inferred by curator,northern blot,nuclease assay,reverse transcription pcr [ORegAnno,Yeastract]; PMID 12399584, 11572776, 8816483, 15343339, 10535956, 20385592 and 12 more
- CUP1-1 (metallothionein CUP1-1): northern blot [Yeastract]; PMID 1986241, 24170807
- CUP1-2 (metallothionein CUP1-2): northern blot [Yeastract]; PMID 1986241, 24170807
- CWH41 (mannosyl-oligosaccharide glucosidase): reverse transcription pcr [Yeastract]; PMID 27190003, 24170807
- DAL80 (Dal80p): tag visualisation by fluorescence [Yeastract]; PMID 24170807, 19521502
- DSE1 (Dse1p): array technology/partial DNA sequence identification by hybridization,chromatin immunoprecipitation array,chromatin immunoprecipitation assay,northern blot [Yeastract]; PMID 12399584, 15343339, 10535956, 20385592, 16709784, 11309124 and 2 more
- DSE2 (Dse2p): array technology/partial DNA sequence identification by hybridization,chromatin immunoprecipitation array,chromatin immunoprecipitation assay,northern blot,reverse transcription pcr [Yeastract]; PMID 12399584, 15343339, 10535956, 20385592, 27190003, 16709784 and 4 more
- DSE3 (Dse3p): array technology/partial DNA sequence identification by hybridization,chromatin immunoprecipitation assay,northern blot [Yeastract]; PMID 11309124, 10535956, 20385592, 24170807
- DSE4 (endo-1,3(4)-beta-glucanase): array technology/partial DNA sequence identification by hybridization,chromatin immunoprecipitation array,chromatin immunoprecipitation assay,reverse transcription pcr [Yeastract]; PMID 10535956, 20385592, 27190003, 16709784, 24170807, 17898805
- EGT2 (Egt2p): array technology/partial DNA sequence identification by hybridization,chromatin immunoprecipitation array,chromatin immunoprecipitation assay,northern blot,reverse transcription pcr [Yeastract]; PMID 12399584, 11572776, 15343339, 10535956, 20385592, 16709784 and 4 more
- HO (Hop): chromatin immunoprecipitation array,chromatin immunoprecipitation assay,footprinting [Yeastract]; PMID 24170807, 10535956, 8657150, 17898805
- HSP150 (heat shock protein HSP150): array technology/partial DNA sequence identification by hybridization,chromatin immunoprecipitation array,northern blot [Yeastract]; PMID 12399584, 11572776, 15343339, 20385592, 11309124, 24170807
- KSS1 (mitogen-activated serine/threonine-protein kinase KSS1): array technology/partial DNA sequence identification by hybridization,chromatin immunoprecipitation array,reverse transcription pcr [Yeastract]; PMID 12399584, 20385592, 27190003, 24170807
- NIS1 (Nis1p): array technology/partial DNA sequence identification by hybridization,chromatin immunoprecipitation array,chromatin immunoprecipitation assay,northern blot [Yeastract]; PMID 15343339, 10535956, 20385592, 11309124, 24170807
- PST1 (Pst1p): chromatin immunoprecipitation array,northern blot [Yeastract]; PMID 24170807, 11309124, 17898805
- RME1 (Rme1p): array technology/partial DNA sequence identification by hybridization,northern blot [Yeastract]; PMID 20385592, 24170807, 8846775
- RPS4A (40S ribosomal protein eS4 RPS4A): chromatin immunoprecipitation array,genetic interference [Yeastract]; PMID 15343339, 12399584, 26975390, 24170807
- SCW11 (putative glucan endo-1,3-beta-D-glucosidase): array technology/partial DNA sequence identification by hybridization,chromatin immunoprecipitation array,chromatin immunoprecipitation assay,northern blot,reverse transcription pcr [Yeastract]; PMID 12399584, 11572776, 15343339, 10535956, 20385592, 27190003 and 4 more
- SIC1 (cyclin-dependent protein serine/threonine kinase inhibiting protein SIC1): array technology/partial DNA sequence identification by hybridization,chromatin immunoprecipitation assay,northern blot,western blot [Yeastract]; PMID 8816483, 21196523, 20385592, 24170807, 17898805
- SUN4 (putative glucosidase SUN4): array technology/partial DNA sequence identification by hybridization,western blot [Yeastract]; PMID 27229769, 20385592, 24170807
- YLR287C (uncharacterized protein): reverse transcription pcr [Yeastract]; PMID 27190003, 24170807
- YNL046W (uncharacterized protein): northern blot [Yeastract]; PMID 11309124, 24170807
- YNR068C (uncharacterized protein): reverse transcription pcr [Yeastract]; PMID 27190003, 24170807

Transcription factor: ACE2 (DNA-binding transcription factor ACE2)
